Organism: Rattus norvegicus
Source: Rat Genome Database disease ontology annotations
Evidence codes: ISO sequence orthology

Genes annotated directly (1):
- Cox5a (cytochrome c oxidase subunit 5A): ISO from OMIM; ISO from ClinVar PMID:25741868

Disease: mitochondrial complex IV deficiency nuclear type 20
A COX deficiency, benign infantile mitochondrial myopathy that has material basis in homozygous mutation in the COX5A gene on chromosome 15q24.2.
Identifier: DOID:0070505
Synonyms: COX5A-RELATED CONDITION; MC4DN20
Parent terms: is a autosomal recessive disease; is a COX deficiency, benign infantile mitochondrial myopathy
